Disease: combined saposin deficiency
Species: Xenopus laevis
Database: Alliance of Genome Resources disease annotations
Description: A sphingolipidosis characterized by absence of expression of both isoforms of PSAP (SAP1 and SAP2) resulting in hepatosplenomegaly and severe neurological disease that has material basis in homozygous or compound heterozygous mutation in PSAP on 10q22.1.
Identifier: DOID:0111330
Synonyms: COMBINED PSAP DEFICIENCY; combined SAP deficiency; encephalopathy due to prosaposin deficiency; prosaposin deficiency; PSAPD; SPHINGOLIPID ACTIVATOR PROTEIN 1 DEFICIENCY
Parent terms: is a metachromatic leukodystrophy
Evidence codes: IEA electronic annotation

Associated genes (2):
- psap.L (prosaposin (variant Gaucher disease and variant metachromatic leukodystrophy) L homeolog): implicated via orthology, IEA based on PSAP (Hsa)
- psap.S (prosaposin (variant Gaucher disease and variant metachromatic leukodystrophy) S homeolog): implicated via orthology, IEA based on PSAP (Hsa)
